GO term: cytoplasmic translational termination
Species: Caenorhabditis elegans
Database: Gene Ontology annotations
Description: The process resulting in the release of a polypeptide chain from the ribosome in the cytoplasm, usually in response to a termination codon.
Identifier: GO:0002184
Parent terms: is a translational termination; part of cytoplasmic translation
Aspect: biological process
Evidence codes: IBA biological aspect of ancestor

Genes annotated directly (1):
- erfa-1 (Eukaryotic peptide chain release factor subunit 1): involved in, IBA
